nuclear type mitochondrial complex I deficiency 35
Xenopus laevis, Alliance of Genome Resources disease annotations

A nuclear type mitochondrial complex I deficiency that has material basis in homozygous or compound heterozygous mutation in the NDUFB10 gene on chromosome 16p13.3.

Identifier: DOID:0112139
Synonyms: MC1DN35; MITOCHONDRIAL COMPLEX 1 DEFICIENCY, NUCLEAR TYPE 35; NDUFB10-related condition
Parent terms: is a autosomal recessive disease; is a nuclear type mitochondrial complex I deficiency
Evidence codes: IEA electronic annotation

Associated genes (2):
- ndufb10.L (NADH:ubiquinone oxidoreductase subunit B10 L homeolog): implicated via orthology, IEA based on NDUFB10 (Hsa)
- ndufb10.S (NADH:ubiquinone oxidoreductase subunit B10 S homeolog): implicated via orthology, IEA based on NDUFB10 (Hsa)
